protein targeting to ER (GO:0045047)
Caenorhabditis elegans, WormEnrichr library GO Biological Process AutoRIF

Set type: genes linked to the term through PubMed papers that mention both

Genes (46):
- aak-2 (5'-AMP-activated protein kinase catalytic subunit alpha-2)
- alfa-1 (ALS/FTD Associated gene homolog)
- algn-8 (Dolichyl pyrophosphate Glc1Man9GlcNAc2 alpha-1,3-glucosyltransferase)
- apy-1 (Apyrase apy-1)
- bec-1 (Beclin homolog)
- cni-1 (Protein cornichon homolog 1)
- cnx-1 (Calnexin)
- crt-1 (Calreticulin)
- daf-16 (Forkhead box protein O)
- dcap-1 (mRNA-decapping enzyme 1)
- dma-1 (LRRCT domain-containing protein)
- eat-2 (Neuronal acetylcholine receptor subunit eat-2)
- exoc-8 (Exocyst component Exo84 C-terminal domain-containing protein;PH domain-containing protein)
- gcn-2 (Eukaryotic translation initiation factor 2-alpha kinase gcn-2)
- glr-1 (Glutamate receptor 1)
- glr-2 (Glutamate receptor 2)
- glr-5 (GLutamate Receptor family (AMPA))
- hif-1 (Hypoxia-inducible factor 1;PAS domain-containing protein)
- hpo-30 (Clc-like protein)
- itr-1 (Inositol 1,4,5-trisphosphate receptor itr-1)
- jamp-1 (JNK1/MAPK8-associated membrane protein homolog)
- mec-4 (Degenerin mec-4)
- mig-23 (Nucleoside-diphosphatase mig-23)
- myrf-1 (Myelin regulatory factor homolog 1, N-terminal)
- myrf-2 (Myelin regulatory factor homolog 2, N-terminal)
- nhx-2 (Na(+)/H(+) exchanger protein 2)
- ntp-1 (Nucleoside-triphosphatase ntp-1)
- ooc-5 (Torsin-like protein)
- osm-9 (Ion transport domain-containing protein)
- pek-1 (Eukaryotic translation initiation factor 2-alpha kinase pek-1)
- pept-1 (Peptide transporter family 1)
- rab-10 (Ras-related protein Rab-10)
- ric-3 (Resistance to inhibitors of cholinesterase protein 3)
- rme-2 (EGF-like domain-containing protein)
- rsks-1 (Ribosomal protein S6 kinase beta)
- sec-8 (Exocyst complex component 4)
- sir-2.1 (NAD-dependent protein deacetylase sir-2.1)
- skn-1 (BZIP domain-containing protein;Protein skinhead-1)
- slcr-46.3 (Proton-coupled folate transporter)
- smo-1 (Small ubiquitin-related modifier)
- txl-1 (Thioredoxin-like protein)
- uda-1 (Nucleoside-diphosphatase uda-1)
- unc-16 (JNK-interacting protein)
- unc-68 (Ryanodine receptor)
- xbp-1 (X-box-binding protein 1)
- zyg-12 (Zygote defective protein 12)
